GO term: macrophage proliferation
Species: Rattus norvegicus
Database: Gene Ontology annotations
Description: The expansion of a macrophage population by cell division.
Identifier: GO:0061517
Parent terms: is a leukocyte proliferation
Child terms with annotated genes: microglial cell proliferation (9)
Aspect: biological process
Evidence codes: ISO sequence orthology

Genes annotated directly (1):
- Pikfyve (phosphoinositide kinase, FYVE-type zinc finger containing): involved in, ISO

Further genes annotated to more specific terms (9):
- Clu (clusterin)
- Csf1 (colony stimulating factor 1)
- Csf1r (colony stimulating factor 1 receptor)
- Cx3cl1 (C-X3-C motif chemokine ligand 1)
- Gba1 (glucosylceramidase beta 1)
- Il33 (interleukin 33)
- Il34 (interleukin 34)
- Ndp (norrin cystine knot growth factor NDP)
- Trem2 (triggering receptor expressed on myeloid cells 2)
